amyloid-beta metabolic process (GO:0050435)
Rattus norvegicus, miEAA, GO Annotations indirect mature

microRNAs (1):
rno-miR-30a-5p
